# gga-miR-1465

Organism: Gallus gallus
Source: miRDB v6.0
Method: targets predicted by MirTarget, scored from 50 to 100; a score above 80 is most likely real

Predicted targets, score 80 to 90 (160):
MANEA, CPLX1, FAM20B, FLNB, SLC1A4, LRRTM1, MGAT3, TAFA2, DEXI, SAT1, OTOA, TPD52L2, ACCS, EMP2, PTPN14, TEAD1, CDR2, MAP9, DDC, PIK3CD, CCSER1, RNF180, CLCC1, SLC9A9, CFLAR,
ENPEP, PARP8, RFKL, FAM198B, LRP12, ABHD2, RHOA, FABP7, TRAF3, ATRNL1, SH3BP5, PLXDC2, SUCLA2, WDR26, CEP135, SRD5A2, PLCL1, SHROOM2, COL12A1, MAGI1, SDR16C6, GTF2H5, SPG21, MMP17, NFATC3,
GABRA3, SPTSSA, KIAA0930, SMC1B, ACYP2, MAU2, APIP, SLC2A13, BCL7A, SULT, PDE6C, DUSP16, UQCRB, SREK1, CCT6A, CCAR1, HOXB3, AARS2, GLI3, CD274, PHPT1L, TLR4, FAM60A, TMEM106B, PPM1L,
SASS6, CGTL, SAMD12, BLOC1S6, DGKB, TPPP, RFLNA, PDP2, NXNL2, GALNT2, PBX3, HNRNPH3, ZFP91, IGSF9B, SLC35F5, ITK, ANKRD6, MCF2L2, ETNK1, SCYL2, VMA21, DYNC2H1, IL18, EEFSEC, SNX24,
GEN1, ARHGAP15, ZBTB10, ISY1, POLR3G, RNF150, SLC25A20, TATDN3, RIMS2, PSD3, MYO7B, RAB3B, MLXIP, P2RX5, NDUFAF4, UNC5D, KCNMA1, MANSC1, SPPL2C, INTS4, LOC771552, EI24, SS18L1, AGTPBP1, MAEL,
LRRC10, PUM2, GPC5, PPP1R21, STK38, RERGL, MMP16, NEK7, COL5A2, PCDH9, CA8, FDX1, LRRC8A, KCNS2, TRIM36, LOC421690, RBMS3, CERS5, PPP2R3A, RTF1, TAF3, RHOV, ATP8A2, CARD19, ZCCHC10,
SIM1, QDPR, ADGRL4, COL19A1, LIN54, IQCE, CHRDL1, PARP9, SVIL, MAN1A1

Predicted targets, score 90 to 100 (77):
ADA, ADAT1, AKT3, AMER1, AQP4, ARIH1, ASIC1, ATL2, ATP13A3, ATRN, ATRX, BICD1, BMP7, CACNB4, CCNT2, CHMP2B, CLEC16A, CNBP, COL13A1, COMMD6, DACH1, DCTD, ECM2, ETV1, FERD3L,
FGD3, FMOD, FUT9, GABPB1, GLIS3, GRIA2, GTF2F2, HADH, HDAC9, HDX, IDH3A, IMPG2, INO80C, INPP4A, KCNA6, KCNQ5, KIF14, KLHL15, LARP4, LCLAT1, LOC107055396, LPIN1, MBTPS2, MIS18BP1, MRPL27,
MTRF1L, MUC2, MUT, NAA15, NHLRC3, NOXO1, NRG4, PCDH10, PDE7A, PDE7B, PPM1B, PPP3CA, PRIM2, QKI, RAB21, RAB3C, RC3H2, RDH11, RFX7, RGS7BP, RPRD1B, RUNX1T1, TUBB6, TXNRD1, VAT1L,
VSTM2A, YPEL1

Transcript models since retired from RefSeq, score 80 or more (160):
NM_204907, XM_001232443, XM_004935074, XM_004935144, XM_004936666, XM_004937046, XM_004937860, XM_004937861, XM_004938480, XM_004938482, XM_004938488, XM_004938489, XM_004940450, XM_004940780, XM_004942683, XM_004942684, XM_004942685, XM_004942982, XM_004943327, XM_004943442, XM_004945034, XM_004945080, XM_004945303, XM_004945565, XM_004949174,
XM_004949600, XM_015274645, XM_015275173, XM_015275234, XM_015276233, XM_015276235, XM_015277237, XM_015277773, XM_015277780, XM_015277946, XM_015278063, XM_015278065, XM_015278068, XM_015278069, XM_015278173, XM_015278174, XM_015278175, XM_015278176, XM_015278177, XM_015278178, XM_015278179, XM_015278187, XM_015278281, XM_015278735, XM_015279569,
XM_015280086, XM_015280152, XM_015280154, XM_015280157, XM_015280165, XM_015280166, XM_015280167, XM_015280168, XM_015280169, XM_015280175, XM_015280177, XM_015280178, XM_015280179, XM_015280180, XM_015280182, XM_015280708, XM_015280793, XM_015280829, XM_015280830, XM_015280831, XM_015280833, XM_015280834, XM_015281423, XM_015281424, XM_015281426,
XM_015281427, XM_015281556, XM_015281557, XM_015281561, XM_015281876, XM_015281877, XM_015281879, XM_015282770, XM_015282771, XM_015282776, XM_015282979, XM_015282980, XM_015282981, XM_015282982, XM_015283081, XM_015283174, XM_015283349, XM_015283569, XM_015283570, XM_015283571, XM_015283778, XM_015283984, XM_015284667, XM_015284699, XM_015284800,
XM_015284806, XM_015284959, XM_015284964, XM_015284965, XM_015284966, XM_015284967, XM_015284971, XM_015285179, XM_015285185, XM_015285194, XM_015285367, XM_015286013, XM_015286014, XM_015287482, XM_015287496, XM_015287818, XM_015287823, XM_015288186, XM_015289202, XM_015289203, XM_015289542, XM_015289543, XM_015289544, XM_015289545, XM_015289547,
XM_015289938, XM_015289953, XM_015290281, XM_015290817, XM_015291041, XM_015291223, XM_015291367, XM_015291594, XM_015291728, XM_015292497, XM_015292610, XM_015292957, XM_015292959, XM_015292960, XM_015292961, XM_015293411, XM_015293413, XM_015293414, XM_015293415, XM_015294559, XM_015294560, XM_015294561, XM_015294578, XM_015294779, XM_015295800,
XM_015295808, XM_015295814, XM_015295822, XM_015295825, XM_015297107, XM_015299426, XM_015299428, XM_015299431, XM_416565, XM_421969
